# regulation of platelet-derived growth factor receptor-alpha signaling pathway

Organism: Xenopus tropicalis
Source: Gene Ontology annotations
Aspect: biological process
Evidence codes: ISS sequence or structural similarity

Any process that modulates the frequency, rate or extent of platelet-derived growth factor receptor-alpha signaling pathway.

Genes annotated directly (2):
- cblb (Cbl proto-oncogene B, E3 ubiquitin protein ligase): acts upstream of or within, ISS
- ift20 (intraflagellar transport 20): acts upstream of or within, ISS

Identifier: GO:2000583
Synonyms: regulation of alphaPDGF receptor signaling pathway; regulation of PDGF receptor-alpha signaling pathway; regulation of platelet-derived growth factor receptor-alpha signalling pathway
Parent terms: is a regulation of platelet-derived growth factor receptor signaling pathway
Regulates: regulates platelet-derived growth factor receptor-alpha signaling pathway
